Limosilactobacillus reuteri: curated Gene Ontology annotations
Source: UniProt-GOA
Evidence codes: IDA direct assay; IPI physical interaction

1,4-alpha-glucan 6-alpha-glucosyltransferase activity (molecular function, GO:0032001)
- Q5SBN1 (dextransucrase): enables, IDA PMID:22361861

oligosaccharide 4-alpha-D-glucosyltransferase activity (molecular function, GO:0033825)
- Q5SBN1: enables, IDA PMID:22361861

protein binding (molecular function, GO:0005515)
- cobA (Corrinoid adenosyltransferase): enables, IPI with UniProtKB:F4KDH9 PMID:16282318
